Disease: congenital nonspherocytic hemolytic anemia 7
Species: Danio rerio
Database: Alliance of Genome Resources disease annotations
Description: An amino acid metabolic disorder and a congenital nonspherocytic hemolytic anemia that is characterized by decreased levels of cellular glutathione and gamma-glutamylcysteine and hemolytic anemia that has material basis in homozygous or compound heterozygous mutation in the GCLC gene on chromosome 6p12.1.
Identifier: DOID:0111681
Synonyms: CNSHA7; gamma-glutamylcysteine synthetase deficiency; glutamate-cysteine ligase deficiency; hemolytic anemia due to gamma-glutamylcysteine synthetase deficiency
Parent terms: is a autosomal recessive disease; is a congenital nonspherocytic hemolytic anemia; is a amino acid metabolic disorder
Evidence codes: IEA electronic annotation

Associated genes (1):
- gclc (glutamate-cysteine ligase, catalytic subunit): implicated via orthology, IEA based on GCLC (Hsa)
